# TG(20:1(11Z)/20:1(11Z)/22:6(4Z,7Z,10Z,13Z,16Z,19Z))

Organism: Homo sapiens
Source: Harmonizome dataset HMDB Metabolites of Enzymes
Set type: metabolite
Association: protein-metabolite associations by manual literature curation
Measurement: association by literature curation

Genes (34):
APOA5, APOA1, LIPF, DGAT1, CETP, APOE, DGAT2, PNPLA4, APOA4, LIPA, MOGAT2, APOC3, MTTP, CD36, LPL, LIPC, CEL, CPT1A, MOGAT3, MOGAT1, CPT2, MGLL, APOB, CPT1B, LIPG,
SLC27A1, PNLIPRP1, PLB1, PNLIPRP2, LIPE, PNPLA3, PNLIP, P4HB, CES1

Link: http://www.hmdb.ca/metabolites/HMDB50526
